Gene list: PMC9338292-41467 2022 32098 MOESM8 ESM.xlsx-HEXIM1 Down-Supplementary Data5 Genes Differentially Expressed With HEXIM1 Knockdown
Species: Homo sapiens
Database: Enrichr library Rummagene signatures
Study: PMC9338292
Set type: gene sets mined from supplementary tables of open-access papers
Resource: https://rummagene.com/

Labelled down (1238):
E2F4 CYB5B NOP14 LRRCC1 SIVA1 EPN3 SLC41A1 CDC123 ETV5 FANCB ANKDD1A CLXN PDPN HSP90B1 PLTP NPNT DIPK2A CNTNAP1 LAMB1 ALDH3A1 RPL38 MBOAT1 SNAPC1 NUCKS1 CDH24
ARHGDIB TRAF5 RBL1 SLC4A7 COL8A1 PPP1R1B FUT4 SDF2L1 SMARCD1 SSRP1 SMC1A MMS22L ANTXR1 PDSS1 CHRNA5 MDK GLDC HYLS1 CCDC18 DHFR2 NCAPH2 P3H2 POM121 PCNA NPM3
CTU2 PLK4 CBX5 MOB3B PCSK9 SLC7A5 SRSF2 SLC25A5 TFPI2 PAICS SLC35G2 NUDT21 LPCAT3 RAD54B UBR7 ISY1-RAB43 KARS1 BST1 AKR7L OLFML2A IL15RA ADD2 PALLD SCMH1 ISY1
EIF2D BBS5 SIMC1 MRTO4 HNRNPH3 PON3 CCDC88A SLC47A1 GAS6 TBC1D31 RIPPLY3 BLVRA POC1A SORD PRSS53 NCAPD3 CCDC138 CDK4 MNS1 CNTRL GCLM ERCC2 PABIR2 HMOX2 NTM
UTP20 RIN2 HNRNPA1L3 PRCP ZNF296 CEP78 DIS3L PCLAF NRIP3 FSCN1 PRDM5 RAB28 CDK1 CMSS1 LARGE2 PECR UCN2 PDGFC CDT1 MTCL2 KIF4A CALR RCBTB2 HHIP RHOBTB2
FOXP1 MTHFD1 SNAI2 SMC4 CENPE CNDP2 CCDC59 MPP4 PPARGC1B NOC3L MCM8 CIP2A FANCI GGH NSD2 HNRNPM GINS3 SLC29A1 POMGNT1 DIAPH1 DLX1 BUD13 DEK LRRC34 RAC3
IGFBP7 EIF2AK4 ERI1 RBMX RAVER1 ISM1 GSR NDC1 SMC6 CD1D TSPAN5 FUT8 GAL3ST4 IL12RB2 NME2P1 CDK16 RASL10B MRM1 IFT38 SLCO2A1 VEGFC HAUS4 EXOSC5 LCK RRP9
ADH5 CCDC77 MAPDA NXPE3 CEP128 EXOSC9 SFXN1 DDX12P CENPF EXOSC2 ZWILCH BLMH NRGN OXNAD1 MCM4 ALDH4A1 PCDHAC2 SNX7 APOBEC3F GPN3 SLC7A8 GPR63 DKK1 DSCC1 TFAP4
HSP90B2P ORC1 SUPT16H GPR176 THOC6 TPX2 ZNF880 NFIX WIPF3 MAD2L1 TMEM200A BUB1 FLT3LG FANCM MKI67 AXL SLC8A1 NXPH4 LCP1 SLC7A2 ERLIN1 KIF18B CCBE1 FEZ1 TRIM47
DNMT1 DTL SV2A RAD54L RELL1 GTSE1 TROAP HPDL BRCC3 MTHFD2 FKBP4 DTYMK CHAF1A TMEM237 CHST10 SLC19A1 FOXA2 SGO2 DARS2 DUS3L GPSM2 PLAC8 CEP83 FEN1 KPNA2
KNTC1 CHPT1 MRPS27 NRP2 IGFBP6 APOL1 RAD51 RUMY1 GIT1 APOL2 DCLRE1B DGLUCY FRMD4A KBTBD7 SNRPD1 PHF19 RUMY3 SRSF1 SCN4B RADX HMGN2 SNRPB PDK3 CCDC15 TTI1
NCBP1 TTK PTPRZ1 ZNF354C NRG1 NGF MSH2 SERPINI1 THBS2 HEATR1 PSRC1 NLE1 DPY19L1 MMP2 RBM14-RBM4 MND1 MTARC1 ALDH1B1 BIRC5 FOXE1 KCTD15 NEK2 LY6E CD74 PRPF40B
S100A3 RRM2 CENPH MAD2L2 PFAS LOXL2 MBNL3 RSAD1 CDCA8 LIMD2 KIRREL1 PRPS2 DYRK3 DHODH PM20D2 MT2A TMEM204 IFITM1 RACGAP1 IKBIP FADS1 FBL GNG2 DKK3 MLKL
PRDM8 CENPQ CDCA3 SULT1E1 DNAJC10 WDR17 PDIA3 EIF2AK1 KCND1 TTF2 PARPBP SNRNP40 FST TCF7L1 NGFR G3BP1 SAMD3 KIF22 GALM PLSCR1 C1R ICMT POSTN IFI35 PDCL3
LYAR SRGAP3 PLCD4 HAUS7 PCDH7 EVI2B PTTG1 PXMP2 ARSJ HOXC5 NME1 STARD9 CRYBG1 RGS4 HEXA DAB2 EFHD2 SMC3 RPL39L PUS7 HOXA9 UCHL5 ALG10B RMI2 TACO1
TRPC6 NUCLEOLIN COL3A1 ITGA4 CD320 SLC16A7 ALDH1L2 BARD1 HAUS1 GEN1 COL4A2 CMPK2 CKLF PTPN18 SCARB1 LTV1 ITPRIPL1 RRM1 LRP8 RUMY4 ASPM WDHD1 UBE2T CENPK FAM167A
NUP37 RUMY2 PTHLH DPYSL3 HSP90AA4P SUV39H1 SMC2 IFITM2 GMDS HMGB3 GNG11 CDC25B GINS4 MYCBPAP SRPX IPO4 PPAT ODF2 TRIP13 IGFBP2 DLL1 GPX8 LGALS9B PNPO CACYBP
CTSK SH2B3 GMPS SNRPA AZIN2 KCNQ5 WBP11 OAS2 TK1 ODC1 F2R ABCC4 LDHB SMYD5 ARHGEF25 ARL13B BPNT2 KIF23 PSMC3IP JDP2 TLN1 HNRNPA1L2 HSP90AA1 ERCC6L FAM216A
EIF5A2 MSH6 MXD3 MX2 LMNB2 STAR CYGB ANPEP CIBAR1 STMN1 KAT2A TPI1 SLC43A1 MOB3A NEK6 DDX11 THYN1 BOC CENPL LMNB1 VAV2 IL33 HS3ST2 THSD4 TIPE1
TCAF1 TRAM2 IGFBP5 GINS2 ACOT4 APLN TONSL GMNN PSAT1 DPYSL2 SLC1A3 NME1-NME2 EMP3 STIL TRIM59 ANKRD45 CCDC34 SAMD5 TICRR PPP1R9B AKR7A2 PEG10 COL7A1 TMEM200B MLEC
BORA KITLG FZD2 RECQL CLDN11 DEPDC1B CCDC152 CDCA7 PEAR1 TP63 SORL1 C1S HSPA2 CDCA5 SDC1 NASP CAD FOXRED1 EDARADD IFIT3 TOR3A XRRA1 MPP1 DEF6 GPR3
CETN3 CENPS PABPC4 IL7R CKS1B PABPC4L FKBP11 PLP2 FBLN1 PMS1 CKS2 LGALS9 DEPDC1 ANKRD33B DDX39A CIT LRIG1 NARS2 PRDX3 LY6K TGFBI CDC25C PHLDB1 VSTM2L KIF15
DIAPH3 CENPA LRRN4 CDK18 WDR35 ITGA1 CFAP251 VEGFA SRM HROB NEMP2 CNTNAP2 E2F8 ADAMTSL1 POLR1B ADPGK CKAP4 CHEK1 DONSON SNRPF AKR7A3 ANKLE1 ANLN TMPO NOL11
TUBA1B TOP2A ZNF280C ELOVL6 ELOVL2 PA2G4 FAM161A PRUNE2 NCAPH PBK FGFR1 LRRC8C NSL1 CXCL14 SPINDOC ARHGEF19 BOP1 MRPL11 NRP1 APOBEC3G DERL3 CDCA7L BRCA2 CEP55 TLR2
QDPR AKAP7 NAP1L1 SF3A3 ZNF496 DOCK4 PLEK2 PPP1R14A CDHR1 PROCR S1PR3 EME1 MIS18A PIMREG EXT2 MCM7 CENPM CDC45 TIPIN STAT2 POLR3K RASL11B NEIL3 UNG AOX1
BRMS1L OIP5 B4GALT6 UBA7 GRIA1 THBS1 PYGO1 MMP1 FANCG NCAPG SPR CENPV NID1 FHOD3 PINLYP DPF1 CCP110 HYOU1 CYCS SSBP4 TEDC2 SLC47A2 TIMELESS SLC25A40 DDIT4L
USP1 PAGR1 MOXD1 XRCC2 HIRIP3 VRK1 AP3S1 HEXIM1 DNAJC9 ORC2 CBR3 PRPS1 EXO1 SLC25A32 HJURP SAC3D1 GAPDH MRPL17 SLC1A5 ORC6 LAMP3 SACS CENPW RHNO1 MID1
ZNF280B MZT1 NUP93 LMAN1 RECQL4 PLLP PDIA4 TUBB NUDT3 SRSF7 ZNF395 JAG2 RFC5 CENPN GSTCD CC2D2A LSM5 DTNB EID2B KIF14 XAF1 FHL1 CDC6 ZNF367 NUDT1
KHSRP RCC1 PLAGL1 SPC24 CEP152 ALDH2 MNDA ETV1 CEP250 HAUS8 RFC2 DHTKD1 ETS1 SLC10A2 AURKB IFIT1B SLFN11 FANCA APOBEC3H KIF11 ESPL1 SLF1 DHFR SPAG5 SULT1B1
CFH SELENOP IFI44L HTR7 STEAP1B POLA1 MTG1 TPM2 ANTXR2 MELK H2AX CCND2 ISL1 ESD VMA21 LOXL3 MRPL12 CYP27B1 PKN3 ADSL CHTF18 CA12 WRAP53 FANCE ATAD2
TH APH1A SGO1 SOX11 DDIAS TP53I11 DOCK2 FOXD1 E2F1 SETMAR SGCE ZGRF1 MATN3 STK32B SOX12 ANXA6 TEDC1 ATP8B2 CLSPN POGLUT3 THY1 HDHD5 GUF1 CDC20 PTMA
SKA3 IFNK CSF3 NDC80 SHMT1 CYP4V2 POLE2 POLD1 KIF7 STEAP2 FLVCR1 COMMD4 STEAP1 ESCO2 POU2F2 MEST ZC3HC1 ACD TAF1A FANCL MYBL2 BLOC1S1 MORN4 NRSN2 DZIP1L
TACC3 AASS WNT5A KHK CTNNAL1 EOMES LPIN1 DSN1 TADA3 MPHOSPH9 COTL1 MYO19 SFXN2 CCDC8 CKAP2L CENPU TRERF1 B3GALNT1 GALNT18 TAF15 CENPS-CORT KNL1 RFC4 PRSS23 LAMC2
FBXO27 ADAMTS4 MRPL3 PSIP1 E2F7 BUB1B CAV1 RNASEH2A PRKDC EFEMP1 CENPO PRC1 PCK2 ZFP42 TWNK MCAM ISOC1 LURAP1 TTL KIF24 BLM SYNPO FAXC CPS1 COL12A1
CEMIP TRA2B NCAPD2 RXYLT1 ZNF488 TENM2 GJC1 SIX4 NUP107 RASSF8 TNS4 RFC1 ITGA6 BZW2 SASS6 NAT10 FADS2 RBM14 BIVM SNCA FGFR2 RFX2 MAP3K21 HTRA1 PSPH
PHGDH NUP155 CNTLN MCM3 RFLNA RGMB HPRT1 HSPE1 CCNB2 ZWINT XRCC3 MAP1B SP100 QSOX2 POM121C RPS3 SELENBP1 GOLIM4 C1QBP LNP1 CHAF1B NPM1 STING1 MUTYH DTX3L
DROSHA PIF1 LTB4R2 CENPI CDC7 OAS3 EEF1AKMT2 CETN2 ENKD1 TOMM40 PAPSS2 TTC21B SHCBP1 PIK3C2G TGFB1 HMGB1 NHLH2 CAMKK1 HSPA5 RPA3 DPYD CAVIN2 LYPD6 SLC16A9 DLGAP5
HMGB2 BRI3BP LRR1 MED30 HNRNPD TMEM201 MAP6 AUNIP MECOM SLC43A3 FBN2 ZYG11A CCNF RIN1 SPC25 DUT CSPG4 SLC4A4 APOBEC3D PRKD3 ARHGEF39 PLK1 CPAP HMMR BCL2L12
CHCHD4 STOML2 FGFR4 CDKN3 MCM10 MTFR2 SKA1 PTTG3P RCCD1 H2AZ2 SAMHD1 BAG2 MCMBP HSPD1 POLE FANCD2 NKX3-1 PRR11 TEX30 NUDT10 UBE2C RAB20 MIS18BP1 RASSF9 HELLS
EXT1 ALDH18A1 MCM2 PADI3 FBXO5 CPVL PARP2 IGFLR1 DBF4 P3H1 COL4A6 NEXN ELAVL2 FAM120C MOCS1 SACK1D AMIGO2 PLA2G4A LPAR3 FOXM1 PYCR3 CENPP GLUL RAD51AP1 PRIMPOL
IL31RA AEBP1 RARA FGFR3 WDR76 PLOD3 DEPDC7 RASIP1 WDR62 NIPSNAP2 POLA2 SMURF2 CGAS LIX1L G0S2 KIF4B ABHD10 DENND2A TEAD4 SPDL1 NTSR1 RFLNB PGAP4 DMC1 MASTL
WDR4 PFKM NELL2 SLFN13 NUSAP1 PPM1M GRB14 RANBP1 HNRNPA1 RASL11A PAQR8 HNRNPA2B1 ACSL4 RUVBL1 DAP RGS14 ATAD5 STC2 PYHIN1 RAD18 NAV1 G6PD VKORC1 PRIM2 PRIM1
RAB34 HASPIN MTBP EDNRA TGM2 TUBA1C SLC1A4 NSMCE4A COL8A2 POLR1G KIF20A INCENP KIF18A TMEM158 IFITM3 PARP1 NUF2 PHTF1 AKR1B1 PHF7 MCM5 AADAT TRAIP BCAT1 NETO2
CHSY3 CKAP2 SHMT2 RASA3 RMI1 LGALS9C LPXN ASF1B POLD3 TYMS EPSTI1 IFI44 GEMIN5 DAW1 TWIST2 TMEM97 MT1X SMO FKBP5 BRCA1 PKMYT1 HAUS6 SH2D5 RPL22L1 SEMA3F
BRIP1 KIF20B DGKA FBN1 ADAMTS12 MYBL1 LRRC45 TDP1 PHF14 ZNF22 PSMG1 EPN1 MX1 SERPINF1 DDX11L8 NOP16 TRDMT1 ANXA5 DOK1 CDC25A POLQ IMPDH1 LTB4R NEMP1 FGFBP1
APOBEC3B CD274 TCOF1 ARL9 AUTS2 ARHGAP11A GINS1 TBCD CCNB1 BMP4 SGCB PTTG2 ACSS1 TOPBP1 EXOSC8 CDKN2A SEMA3D NCAPG2 CYYR1 PRKCA SLC68A1 TOE1 SAP30 COL18A1 OAT
TRO RNASEH2B PATZ1 ARL6IP6 LTBP4 AJAP1 CDCA2 DLC1 RAC2 CPSF4 RFC3 SDC3 FAM229B MYH15 TRIM28 EEF2K PLEKHO1 CCDC150 JAM3 ADORA2B SKP2 UHRF1 ALDH7A1 TELO2 DLK2
IQGAP3 SLC26A2 ALG10 INSYN2B SUV39H2 LPGAT1 CLMP VIM PTGS1 RTN4RL1 ISOC2 DYNLL2 FAR2 NME2 GSDMD MAP1A CRACR2A HDGFL2 RBBP7 CCNE2 KIF2C SLC7A11 ADCY3 CBX2 ST3GAL3
GTF2H3 FGF5 S100A2 H2AZ1 LIG1 LFNG CAND2 JPH1 ZNF483 CRTAP AURKA NUDT11 MCM6 CLCA2 IFIT1 AKAP1 DYNC2I2 DENND2B TRIM25 DOCK10 MLH1 ARHGAP25 IRS1 FBXO17 POM121B
ERAP1 FANCC SECTM1 DNA2 KLF12 UBE2S CYBRD1 MET OXCT1 CMBL CCNA2 DOCK11 HERC6
